Set: CDC12
Organism: Saccharomyces cerevisiae
Source: YeastEnrichr library PPI Hubs BioGRID 2018
Set type: interaction partners of the named gene

Genes (59):
- AFR1 (Afr1p)
- BEM4 (Bem4p)
- BNI5 (Bni5p)
- BUD27 (prefoldin-like protein)
- BUD3 (Bud3p)
- CCT3 (chaperonin-containing T-complex subunit CCT3)
- CCT6 (chaperonin-containing T-complex subunit CCT6)
- CDC10 (septin CDC10)
- CDC11 (septin CDC11)
- CDC12 (septin CDC12)
- CDC3 (septin CDC3)
- CDC37 (Hsp90 co-chaperone CDC37)
- CDC5 (polo kinase CDC5)
- CIK1 (Cik1p)
- CLA4 (serine/threonine protein kinase CLA4)
- DBF2 (serine/threonine-protein kinase DBF2)
- DOG1 (2-deoxyglucose-6-phosphatase)
- DOG2 (2-deoxyglucose-6-phosphatase)
- DSN1 (MIND complex subunit DSN1)
- ESA1 (NuA4 histone acetyltransferase complex catalytic subunit ESA1)
- GIC1 (Gic1p)
- GIC2 (Gic2p)
- GIN4 (protein kinase GIN4)
- GUS1 (glutamate--tRNA ligase GUS1)
- HOF1 (formin-binding protein HOF1)
- HSL1 (protein kinase HSL1)
- HSP82 (Hsp90 family chaperone HSP82)
- IMD4 (IMP dehydrogenase IMD4)
- KCC4 (serine/threonine protein kinase)
- MET6 (5-methyltetrahydropteroyltriglutamate-homocysteine S-methyltransferase)
- MSK1 (lysine--tRNA ligase MSK1)
- NDC80 (kinetochore-associated Ndc80 complex subunit NDC80)
- NIP100 (Nip100p)
- NIS1 (Nis1p)
- NOP53 (Nop53p)
- PUF2 (Puf2p)
- PYC1 (pyruvate carboxylase 1)
- RAD26 (DNA-dependent ATPase RAD26)
- RAD53 (serine/threonine/tyrosine protein kinase RAD53)
- RGD1 (GTPase-activating protein RGD1)
- RPB3 (DNA-directed RNA polymerase II core subunit RPB3)
- RPN1 (proteasome regulatory particle base subunit RPN1)
- RPN11 (proteasome regulatory particle lid subunit RPN11)
- RVB1 (RuvB family ATP-dependent DNA helicase pontin)
- SEC53 (phosphomannomutase SEC53)
- SHE3 (She3p)
- SHS1 (septin SHS1)
- SIZ1 (SUMO ligase SIZ1)
- SMD3 (mRNA splicing protein SMD3)
- SPC24 (kinetochore-associated Ndc80 complex subunit SPC24)
- SPR3 (septin SPR3)
- SRO9 (Sro9p)
- SSB2 (Hsp70 family ATPase SSB2)
- SYP1 (Syp1p)
- TMA19 (Tma19p)
- UBC
- UBC9 (E2 SUMO-conjugating protein UBC9)
- VMA22 (Vma22p)
- YAF9 (YEATS domain-containing protein YAF9)
